# PMC5294251-oncsis201688x20.xlsx-Fote-Par up-SYMBOL

Organism: Homo sapiens
Source: Enrichr library Rummagene signatures
Set type: gene sets mined from supplementary tables of open-access papers
Resource: https://rummagene.com/

Labelled up (187):
PCDH7, TPSAB1, SINHCAF, RNF125, EIF1AY, MT2A, SHC4, FHDC1, KANK1, MAGEA4, CD79B, COMT, MAGEA8, PLEKHS1, ID2, FGF13, CD109, AEBP2, KDM5D, ASPNAT, MAGEA9, ABCD1, FHIP2A, RGS17, IRF2BP2,
PPFIBP1, S100A16, PLXDC2, BICD1, ATP6V1E1, MAGEA3, MAGEA2, HNRNPU, SOX8, NLGN4Y, ZNF280B, TXNIP, NGFR, MORN4, UTY, SEMA3B, EFNB2, SH2B3, GSTT2B, ANKS1B, MAGEA9B, NCAM2, UCN2, LPXN, ARHGAP19,
KRAS, MAGEA2B, YDJC, KIT, PLEKHA5, DDTL, SMTN, ST8SIA1, MGMT, HDHD5, PMP2, DENND5B, MYL9, MAGEA11, PNMA8A, GNG2, KCNAB1, CNTN1, CMAS, FAM89A, TIMP3, MMACHC, TOX2, LRRC32, GSTT2,
AURKB, ENO2, GPR65, DEF8, PITPNB, CAMK1, EIF1AX, ANKRD1, BTBD6, RBM47, MELK, EGR3, DDX11L8, CTSH, PKNOX2, AMPH, URB2, MGLL, PCNX2, MAGEA6, COL4A3, RESF1, JPH1, DDX12P, BID,
PLSCR4, TNC, GRAMD2B, ADAM19, MAGEA1, SNX10, SYNGR1, WDR81, SLC39A12, FANCG, OSBP2, AHCTF1, CSPG4, ACTRT3, FOSL1, PKIA, CACNA2D4, PLTP, NIBAN2, ARHGAP30, SPECC1, MLLT11, ARMCX2, DDX11, PCBP4,
ITGA4, GPSM3, PPM1F, RHBDF1, TNFAIP6, PLAT, SLC35F1, ID1, TRPV4, HNRNPA2B1, MAGEA10, HMOX1, EXTL1, TFAP2C, FAT1, LYPD6B, FOS, MMP2, ARMCX5, CAPRIN2, B3GAT1, DDT, TPSB2, HRK, NLGN4X,
TPM2, DMTN, CBX1, TM7SF3, TMEM171, MAGEA12, CAPN5, INTS13, SLC27A3, UQCR10, STMN3, ITM2A, ARHGDIA, PDLIM4, SNX8, PLPP4, DGCR2, WDR72, PCOLCE, MT1X, RPRM, COL9A3, EPHA3, DEPDC7, LPCAT2,
NAV1, SOX18, RHBDD3, SEMA6A, ZNF365, GSN, MAD1L1, FRMD6, UBTD1, TSPAN13, HYAL1, FOSB

Study: PMC5294251
